Organism: Homo sapiens
Source: Harmonizome dataset CTD Gene-Chemical Interactions
Set type: chemical
Association: gene-chemical associations by manual literature curation
Measurement: association by literature curation

Genes (15):
- CAV1 (caveolin 1)
- CD14 (CD14 molecule)
- CSK (C-terminal Src kinase)
- HNF4A (hepatocyte nuclear factor 4 alpha)
- ITGAM (integrin subunit alpha M)
- MAPK1 (mitogen-activated protein kinase 1)
- MAPK3 (mitogen-activated protein kinase 3)
- NCOA1 (nuclear receptor coactivator 1)
- NCOA2 (nuclear receptor coactivator 2)
- NCOR1 (nuclear receptor corepressor 1)
- NCOR2 (nuclear receptor corepressor 2)
- NR1H4 (nuclear receptor subfamily 1 group H member 4)
- PPARGC1A (PPARG coactivator 1 alpha)
- RXRA (retinoid X receptor alpha)
- VDR (vitamin D receptor)

Set: lithocholic acid acetate
Link: http://ctdbase.org/detail.go?type=chem&acc=C502354
